# male meiotic nuclear division

Organism: Homo sapiens
Source: Harmonizome dataset GO Biological Process Annotations 2025
Set type: biological process
Association: gene-biological process associations from curated gene annotations
Measurement: association by literature curation

Genes (39):
- ASZ1 (ankyrin repeat, SAM and basic leucine zipper domain containing 1)
- BRDT (bromodomain testis associated)
- BTBD18 (BTB domain containing 18)
- CATSPERZ (catsper channel auxiliary subunit zeta)
- CCNA1 (cyclin A1)
- CYP26B1 (cytochrome P450 family 26 subfamily B member 1)
- DDX4 (DEAD-box helicase 4)
- DNMT3L (DNA methyltransferase 3 like)
- FIGNL1 (fidgetin like 1)
- FOXJ2 (forkhead box J2)
- FOXJ3 (forkhead box J3)
- HSF2BP (heat shock transcription factor 2 binding protein)
- HSPA2 (heat shock protein family A (Hsp70) member 2)
- ING3 (inhibitor of growth family member 3)
- KCTD19 (potassium channel tetramerization domain containing 19)
- MAEL (maelstrom spermatogenic transposon silencer)
- MEIKIN (meiotic kinetochore factor)
- MEIOB (meiosis specific with OB-fold)
- MEIOC (meiosis specific with coiled-coil domain)
- MOV10L1 (Mov10 like RNA helicase 1)
- MYBL1 (MYB proto-oncogene like 1)
- RBM46 (RNA binding motif protein 46)
- RPL10L (ribosomal protein L10 like)
- SHCBP1L (SHC binding and spindle associated 1 like)
- SLC25A31 (solute carrier family 25 member 31)
- SPDYA (speedy/RINGO cell cycle regulator family member A)
- SYCP3 (synaptonemal complex protein 3)
- TAF1L (TATA-box binding protein associated factor 1 like)
- TDRD12 (tudor domain containing 12)
- TDRD9 (tudor domain containing 9)
- TDRKH (tudor and KH domain containing)
- TESMIN (testis expressed metallothionein like protein)
- TEX11 (testis expressed 11)
- TEX14 (testis expressed 14, intercellular bridge forming factor)
- TEX15 (testis expressed 15, meiosis and synapsis associated)
- TEX19 (testis expressed 19)
- UBR2 (ubiquitin protein ligase E3 component n-recognin 2)
- ZNF541 (zinc finger protein 541)
- ZSCAN21 (zinc finger and SCAN domain containing 21)

Link: http://amigo.geneontology.org/amigo/term/GO:0007140
